microRNA: gga-miR-489-3p
Species: Gallus gallus
Database: miRDB v6.0
Method: targets predicted by MirTarget, scored from 50 to 100; a score above 80 is most likely real

Predicted targets, score 80 to 90 (29):
TTC39C, EIF2AK4, SLC25A24, HHIP, CARS, LPP, SLITRK1, C2CD5, DGAT2, PPP1CB, LOC417507, KDM4C, PARVB, CREB1, OGDHL, NYX, CCN3, KDF1, BTAF1, TSC22D2, KCTD15, SRP54, POLR3G, SLC38A4, TMEM119,
RGS13, FGL1A, SPATA18, HSPA12A

Predicted targets, score 90 to 100 (13):
- ADAMTS5 (ADAM metallopeptidase with thrombospondin type 1 motif 5)
- ADGRD1 (adhesion G protein-coupled receptor D1)
- ANTXR2 (ANTXR cell adhesion molecule 2)
- ASXL2 (additional sex combs like 2, transcriptional regulator)
- COLEC11 (collectin subfamily member 11)
- DCAF13 (DDB1 and CUL4 associated factor 13)
- FAF1 (Fas associated factor 1)
- FBN1 (fibrillin 1)
- GABBR2 (gamma-aminobutyric acid type B receptor subunit 2)
- INPP5A (inositol polyphosphate-5-phosphatase A)
- PLEKHA1 (pleckstrin homology domain containing A1)
- SLC30A7 (solute carrier family 30 member 7)
- TMEM97 (transmembrane protein 97)

Transcript models since retired from RefSeq, score 80 or more (35):
- XM_004935236
- XM_015285099
- XM_015291440
- XM_015273257
- XM_004942641
- XM_015286659
- XM_015291624
- XM_004949080
- XM_015289372
- XM_004935235
- XM_015291670
- XM_015291650
- XM_015289373
- XM_015280086
- XM_015286660
- XM_015291438
- XM_015291625
- XM_015291638
- XM_015286163
- XM_015289010
- XM_015284844
- XM_015291436
- XM_015291664
- XM_015291435
- XM_015291647
- XM_015286585
- XM_015295682
- XM_015289009
- XM_015292470
- XM_015287618
- XM_015291439
- XM_015291720
- XM_004941419
- XM_015291675
- XM_015292954
